STK38L (serine/threonine kinase 38 like)
Homo sapiens, KEA3, HIPPIE library

Content: binding partners from HIPPIE

Interacting proteins (108):
SH3GLB2, CTTN, SYNRG, EIF3D, YTHDF2, CC2D1A, CYLD, GCC2, HUWE1, HNRNPL, CDC37, EDC3, SKI, PAN2, CNOT12, RC3H1, SMC2, DPCD, MYO7A, PDHX, NTPCR, YTHDF3, CLIC1, EIF4A3, ZEB1,
SMC1A, ARRB1, SEC22B, UCKL1, MAGOH, MRTFB, CNOT3, MAST4, CD2AP, EIF2S2, ZKSCAN3, RPAP1, MAP1A, MSN, SYK, HEY1, PGRMC1, KPNA2, CCDC86, CNOT2, RFX5, CNBP, EIF2S3, SCO1, RCN1,
TFAM, MTHFD1L, HEXIM1, PSTPIP2, STK38L, FAM177A1, PRPH, GTSE1, DNAJC9, SEC16A, FAM13A, ZNF3, SAMHD1, MOB1B, SEC13, TRIM25, SCO2, MOB1A, RPA3, EIF2S1, DDX4, PCNT, SH3PXD2A, ATP5F1C, HSP90AB1,
EPRS1, CLTA, SLC25A25, SH3PXD2B, NUP88, IGF2BP2, CALU, SVIL, BCR, UBE2N, UBE2M, LUZP4, PRSS1, ZNF771, KIF2A, ZNF569, TTN, NUDT19, XPO5, GRN, HSP90AA1, RPA2, YWHAB, STK24, IPO11,
AIMP1, FBXO6, CEP97, LONP1, MOB2, ZNF598, LANCL1, LRRFIP1
